GO term: tRNA methyltransferase activator activity
Species: Homo sapiens
Database: Gene Ontology annotations
Description: Binds to and increases the activity of a methyltransferase.
Identifier: GO:0141106
Parent terms: is a enzyme activator activity; is a methyltransferase regulator activity
Aspect: molecular function
Evidence codes: IBA biological aspect of ancestor; IDA direct assay

Genes annotated directly (1):
- TRMT112 (tRNA methyltransferase activator subunit 11-2): enables, IDA (has input THUMPD3) PMID:34669960; IBA
